Organism: Homo sapiens
Source: Harmonizome dataset Pathway Commons Protein-Protein Interactions
Set type: interacting protein
Association: protein-protein associations from low-throughput or high-throughput protein-protein interaction data
Measurement: association by data aggregation

Genes (1):
APP

Gene list: FGFBP2
fibroblast growth factor binding protein 2. This gene encodes a member of the fibroblast growth factor binding protein family. The encoded protein is a serum protein that is selectively secreted by cytotoxic lymphocytes and may be involved in cytotoxic lymphocyte-mediated immunity. An increase in the amount of gene product may be associated with atopic asthma and mild extrinsic asthma.[provided by RefSeq Staff, Oct 2008] (NCBI Entrez Gene Database, 83888)
Link: http://www.ncbi.nlm.nih.gov/gene/83888
